Organism: Homo sapiens
Source: Enrichr library Rummagene transcription factors
Set type: gene sets mined from supplementary tables of open-access papers
Resource: https://rummagene.com/

Genes (112):
ABCD1, ACACA, ACOX1, ACSL3, ACSS2, ADAM12, ADAMTS12, ADIPOQ, ADIPOR2, AGT, ANGPTL3, ANGPTL8, ATG7, ATP5IF1, BCL6, BMP1, BRD2, CD300LF, CD82, CEBPA, CFTR, CIDEC, CIP2A, CLCA1, CLOCK,
CREM, CRTC1, CRTC3, DBP, DDX21, DES, DSPP, EHHADH, EIF3M, ELAVL1, EPC1, ERBB2, F10, FABP2, FAM3B, FOS, GDNF, GNMT, GTF2H4, HSD17B4, IGF2BP1, INHBA, INS, INSR, ITIH1,
ITIH2, KDM3B, KDM8, LDHB, LMTK3, MAP4K4, MAPK9, MAPKAPK3, MED1, MEDAG, METRNL, MICU1, MLXIPL, MTBP, MYCBP, MYCN, MYF6, NCOR1, NFKBIA, NR1I2, NRAS, NRG4, NRIP1, OGG1, PEX5L,
PHYH, PKM, PLAA, PLIN5, PML, PNPLA2, POR, PPARA, PPARD, PPARG, PPARGC1A, PPARGC1B, RNASEH1, RPL11, RPS19, SCAP, SCD, SCP2, SERPINC1, SIRT6, SLC27A2, SMAD7, SMARCC2, SMYD1, SREBF1,
SREBF2, STK25, TACR1, TENM1, TERF2, TFAM, TNFSF10, TWIST1, UBD, UPP1, VWF, WDFY2

Set: PMC8853518-pcbi.1009800.s006.xlsx-M Fatty Acid PPAR-Unnamed 0 PPARA
Study: PMC8853518
